Compound: bisindolylmaleimide IX
Species: Homo sapiens
Database: DSigDB
Evidence: PubChem bioassay activity

Targets (6):
- MAPT (microtubule associated protein tau): Potency 3.1623 uM
- EHMT2 (euchromatic histone lysine methyltransferase 2): Potency 7.9433 uM
- SMAD3 (SMAD family member 3): Potency 0.7079 uM
- STK33 (serine/threonine kinase 33)
- TDP1 (tyrosyl-DNA phosphodiesterase 1): Potency 0.631 uM; Potency 0.7079 uM
- POLI (DNA polymerase iota): Potency 89.1251 uM
